Organism: Rattus norvegicus
Source: miEAA, KEGG mature

microRNAs (1):
- rno-miR-378a-3p

microRNA set: Glycolysis / Gluconeogenesis
